Venous Thromboembolism
Homo sapiens, Enrichr library DisGeNET

Set type: genes associated with a disease
Resource: https://www.disgenet.org

Genes (83):
- FGA (fibrinogen alpha chain)
- FGG (fibrinogen gamma chain)
- HABP2 (hyaluronan binding protein 2)
- FTO (FTO alpha-ketoglutarate dependent dioxygenase)
- FUNDC2 (FUN14 domain containing 2)
- CACFD1 (calcium channel flower domain containing 1)
- ZFPM2 (zinc finger protein, FOG family member 2)
- TLR9 (toll like receptor 9)
- FAM228A (family with sequence similarity 228 member A)
- NAALADL2 (N-acetylated alpha-linked acidic dipeptidase like 2)
- ADRB2 (adrenoceptor beta 2)
- HMOX1 (heme oxygenase 1)
- TSPAN15 (tetraspanin 15)
- RSAD2 (radical S-adenosyl methionine domain containing 2)
- THBD (thrombomodulin)
- CPB2 (carboxypeptidase B2)
- VKORC1 (vitamin K epoxide reductase complex subunit 1)
- IQGAP2 (IQ motif containing GTPase activating protein 2)
- TSLIG3A (tRNA splicing ligase complex subunit 3A)
- CHRM3 (cholinergic receptor muscarinic 3)
- PLXNA4 (plexin A4)
- SELP (selectin P)
- ZC3H3 (zinc finger CCCH-type containing 3)
- LPL (lipoprotein lipase)
- SERPIND1 (serpin family D member 1)
- PLAT (plasminogen activator, tissue type)
- F11 (coagulation factor XI)
- RELN (reelin)
- PROCR (protein C receptor)
- JAK2 (Janus kinase 2)
- FN1 (fibronectin 1)
- TNFSF4 (TNF superfamily member 4)
- LEMD3 (LEM domain containing 3)
- F13A1 (coagulation factor XIII A chain)
- ARHGEF28 (Rho guanine nucleotide exchange factor 28)
- SELE (selectin E)
- LY86 (lymphocyte antigen 86)
- TMPRSS11D (transmembrane serine protease 11D)
- DLC1 (DLC1 Rho GTPase activating protein)
- EFEMP1 (EGF-like fibulin extracellular matrix protein 1)
- F11-AS1 (F11 antisense RNA 1)
- TNF (tumor necrosis factor)
- ADAMDEC1 (ADAM like decysin 1)
- BLZF1 (basic leucine zipper nuclear factor 1)
- PAPPA2 (pappalysin 2)
- ITPR3 (inositol 1,4,5-trisphosphate receptor type 3)
- CCDC181 (coiled-coil domain containing 181)
- SERPINC1 (serpin family C member 1)
- F10 (coagulation factor X)
- NUP205 (nucleoporin 205)
- WWOX (WW domain containing oxidoreductase)
- FGF14 (fibroblast growth factor 14)
- SLC44A2 (solute carrier family 44 member 2 (CTL2 blood group))
- PROS1 (protein S)
- ABO (ABO, alpha 1-3-N-acetylgalactosaminyltransferase and alpha 1-3-galactosyltransferase)
- LRP1 (LDL receptor related protein 1)
- ESR1 (estrogen receptor 1)
- SURF4 (surfeit 4)
- ALK (ALK receptor tyrosine kinase)
- FGF14-IT1 (FGF14 intronic transcript 1)
- LINC00877 (long independently transcribed non-coding RNA 877)
- F2R (coagulation factor II thrombin receptor)
- PLG (plasminogen)
- FBXO15 (F-box protein 15)
- F5 (coagulation factor V)
- DNAI3 (dynein axonemal intermediate chain 3)
- ADAMTS13 (ADAM metallopeptidase with thrombospondin type 1 motif 13)
- CALR (calreticulin)
- ACE (angiotensin I converting enzyme)
- CYP4V2 (cytochrome P450 family 4 subfamily V member 2)
- MTHFR (methylenetetrahydrofolate reductase)
- TFPI (tissue factor pathway inhibitor)
- MGLL (monoglyceride lipase)
- F2 (coagulation factor II, thrombin)
- EDN1 (endothelin 1)
- PCMTD1 (protein-L-isoaspartate (D-aspartate) O-methyltransferase domain containing 1)
- PROC (protein C, inactivator of coagulation factors Va and VIIIa)
- NME7 (NME/NM23 family member 7)
- YEATS4 (YEATS domain containing 4)
- TRPM3 (transient receptor potential cation channel subfamily M member 3)
- F8 (coagulation factor VIII)
- F7 (coagulation factor VII)
- F3 (coagulation factor III, tissue factor)
